Organism: Homo sapiens
Source: Rat Genome Database disease ontology annotations
Evidence codes: EXP inferred from experiment; IAGP association of genotype and phenotype; ISO sequence orthology

Genes annotated directly (19):
- APOE (apolipoprotein E): susceptibility, IAGP PMID:11118260
- AQP4 (aquaporin 4): ISO PMID:17454447
- CALCA (calcitonin related polypeptide alpha): treatment, ISO PMID:22761571
- CALCR (calcitonin receptor): treatment, ISO PMID:22761571
- CCR2 (C-C motif chemokine receptor 2): ISO PMID:22377584
- CCR5 (C-C motif chemokine receptor 5): ISO PMID:23391218
- CX3CR1 (C-X3-C motif chemokine receptor 1): ISO PMID:22377584
- GDNF (glial cell derived neurotrophic factor): ISO PMID:15950786
- IL33R (interleukin 33 receptor): severity, ISO PMID:26872602
- LTA (lymphotoxin alpha): ISO PMID:11145686
- MMP2 (matrix metallopeptidase 2): ISO PMID:15364410
- MMP9 (matrix metallopeptidase 9): ISO PMID:15364410 | treatment, ISO PMID:20483026
- PALB2 (partner and localizer of BRCA2): IAGP from ClinVar PMID:17200668
- STAT4 (signal transducer and activator of transcription 4): susceptibility, ISO PMID:17266445
- TCF20 (transcription factor 20): IAGP from ClinVar PMID:25741868
- TLR2 (toll like receptor 2): ISO PMID:20806060 | disease progression, ISO PMID:14739339
- TLR4 (toll like receptor 4): ISO PMID:20806060
- TLR9 (toll like receptor 9): resistance, ISO PMID:20806060
- VWF (von Willebrand factor): IAGP PMID:27224245

Genes annotated directly: EXP from CTD (5):
TLR3 TICAM1 UNC93B1 TRAF3 IRF3

Further genes annotated to more specific terms (2):
- SNORA31 (small nucleolar RNA, H/ACA box 31)
- TBK1 (TANK binding kinase 1)

Disease: Herpes Simplex Encephalitis
An acute (or rarely chronic) inflammatory process of the brain caused by SIMPLEXVIRUS infections which may be fatal. The majority of infections are caused by human herpesvirus 1 (HERPESVIRUS 1, HUMAN) and less often by human herpesvirus 2 (HERPESVIRUS 2, HUMAN). Clinical manifestations include FEVER; HEADACHE; SEIZURES; HALLUCINATIONS; behavioral alterations; APHASIA; hemiparesis; and COMA. Pathologically, the condition is marked by a hemorrhagic necrosis involving the medial and inferior TEMPORAL LOBE and orbital regions of the FRONTAL LOBE. (From Adams et al., Principles of Neurology, 6th ed, pp751-4)
Identifier: DOID:9003870
Synonyms: herpes encephalitis; Herpes Simplex Encephalitides; Herpes Simplex Meningoencephalitides; Herpes Simplex Meningoencephalitis; Herpetic Acute Necrotizing Encephalitis; Herpetic Encephalitides
Parent terms: is a viral encephalitis; is a herpes simplex
Child terms with annotated genes: immunodeficiency 132A (1); Herpes Simplex Encephalitis 7 (1); ENCEPHALOPATHY, ACUTE, INFECTION-INDUCED (HERPES-SPECIFIC), 10 (1); Herpes Simplex Encephalitis 4 (1); Herpes Simplex Encephalitis 1 (3); Immunodeficiency 83 (1)
